polyamine catabolic process
Mus musculus, miEAA, miRPathDB GO Biological process mature

microRNAs (4):
- mmu-miR-5110
- mmu-miR-5124a
- mmu-miR-540-5p
- mmu-miR-764-3p
